# normal mitotic cell cycle

Organism: Schizosaccharomyces pombe
Source: PomBase single-locus phenotype annotations

A cellular process phenotype in which mitotic cell cycle progression is normal (i.e. indistinguishable from wild type).

Genes whose perturbation gives this phenotype (9):
- cdc2 (cyclin-dependent protein kinase Cdk1/Cdc2): cdc2-K34R (amino_acid_mutation, Not assayed or wild type, cell growth assay) PMID:3796591; cdc2-K34R (amino_acid_mutation, Not assayed or wild type, microscopy) PMID:3796591
- cdr2 (serine/threonine protein kinase Cdr2): cdr2delta (deletion, microscopy) PMID:9843577
- liz1 (plasma membrane pantothenate transmembrane transporter Liz1): liz1delta (deletion, microscopy) PMID:15075270
- mei4 (DNA-binding forkhead transcription factor, meiotic Mei4): mei4+ (wild_type, Overexpression, cell growth assay) PMID:9528784
- orc2 (origin recognition complex subunit Orc2): orp2-T4A (amino_acid_mutation, Not assayed or wild type, Flow cytometry data) PMID:11486016
- pmk1 (MAP kinase Pmk1): pmk1+ (wild_type, Overexpression, Flow cytometry data) PMID:9135147
- pyp2 (protein tyrosine phosphatase Pyp2): pyp2delta (deletion, cell growth assay) PMID:1448087
- rtn1 (reticulon Rtn1): rtn1delta (deletion, cell growth assay) PMID:19571115
- SPOM_SPBC409.08 (spermine family transporter): SPBC409.08delta (deletion, Flow cytometry data) PMID:27188733

Further genes annotated to more specific terms (112):
- act1 (actin)
- alp4 (gamma tubulin complex GCP2 subunit Alp4)
- asf1 (histone H3-H4 chaperone Asf1)
- bir1 (survivin Bir1)
- blt1 (ubiquitin domain-like protein Blt1)
- bub3 (mitotic spindle checkpoint WD repeat protein Bub3)
- cbf11 (DNA-binding transcription factor, CBF1/Su(H)/LAG-1 family Cbf11)
- cdc10 (DNA-binding transcription factor, MBF transcription factor complex subunit Cdc10)
- cdc12 (cytokinetic formin Cdc12)
- cdc13 (G2/M B-type cyclin Cdc13)
- cdc20 (DNA polymerase epsilon catalytic subunit Cdc20)
- cdc25 (protein tyrosine phosphatase Cdc25)
- cdc3 (profilin)
- cdc8 (tropomyosin)
- cdr1 (serine/threonine protein kinase (NIM1 family) Cdr1/Nim1)
- cds1 (replication checkpoint kinase cds1)
- chk1 (protein kinase Chk1)
- cid13 (cytoplasmic poly(A) polymerase Cid13)
- cig2 (G1/S-specific B-type cyclin Cig2)
- clp1 (Cdc14 family protein phosphatase Clp1)
- clr4 (histone lysine H3-K9 methyltransferase (Suv39) Clr4)
- cnp1 (centromere-specific histone H3 CENP-A)
- crb2 (DNA repair protein)
- csi2 (protein Csi2)
- ctp1 (CtIP family endonuclease)
- cut1 (separase)
- cut12 (protein Cut12)
- cut2 (securin cut2)
- cut7 (kinesin-5 family plus-end directed microtubule motor, bimC subfamily Cut7)
- cut8 (nuclear proteasome tethering factor Cut8)
- dbl1 (protein Dbl1)
- dcn1 (neddylation protein Dcn1)
- dfp1 (Hsk1-Dfp1 kinase complex regulatory subunit Dfp1)
- dis1 (TOG/XMAP215 microtubule plus end tracking polymerase Dis1)
- dis2 (type 1 serine/threonine-protein phosphatase catalytic subunit Dis2)
- dis3 (3'-5' exoribonuclease subunit Dis3)
- dma1 (mitotic spindle checkpoint ubiquitin ligase Dma1)
- dnt1 (nucleolar protein Dnt1)
- dsk1 (SR protein-specific kinase Dsk1)
- fin1 (NIMA-like serine/threonine protein kinase Fin1)
- gcn2 (eIF2 alpha kinase Gcn2)
- gef1 (RhoGEF for Cdc42 (Gef1))
- gef2 (RhoGEF Gef2)
- gih35 (ATP-dependent RNA helicase)
- gpl1 (Gpl1-Gih35-Wdr83 complex RNA-binding subunit)
- hus5 (small ubiquitin-like modifier-conjugating enzyme Hus5)
- klp9 (kinesin-6 family microtubule motor protein Klp9)
- lsk1 (P-TEFb-associated cyclin-dependent protein kinase Lsk1)
- mad1 (mitotic spindle checkpoint protein Mad1)
- mad2 (mitotic spindle checkpoint protein Mad2)
- mad3 (mitotic spindle checkpoint protein Mad3)
- mcm2 (MCM DNA helicase complex subunit Mcm2)
- mcm4 (MCM DNA helicase complex subunit Mcm4)
- mcm7 (DNA replication licensing factor Mcm7)
- mik1 (M phase inhibitor protein kinase Mik1)
- mis4 (adherin Mis4)
- mph1 (dual-specificity protein kinase Mph1)
- mrc1 (claspin)
- mre11 (Mre11 nuclease)
- mto1 (gamma tubulin complex linker Mto1)
- mus81 (Holliday junction resolvase subunit Mus81)
- nbs1 (Mre11 complex BRCT domain subunit Nbs1)
- nif1 (SEL1/TPR repeat protein, protein kinase inhibitor Nif1)
- nuf2 (protein Nuf2)
- nup132 (nucleoporin, WD repeat Nup132)
- orc1 (origin recognition complex subunit Orc1)
- pab1 (serine/threonine protein phosphatase PP2A regulatory subunit B-55 Pab1)
- pcf1 (histone H3-H4 chaperone, CAF assembly factor (CAF-1) complex subunit A Pcf1)
- pcn1 (DNA polymerase delta processivity factor)
- pdp1 (PWWP domain protein Pdp1)
- peg1 (CLASP family microtubule-associated protein)
- pfh1 (DNA repair and recombination protein)
- pol1 (DNA-directed DNA polymerase alpha catalytic subunit POL1)
- pom1 (DYRK family cell polarity protein kinase Pom1)
- ppa1 (serine/threonine protein phosphatase PP2A catalytic subunit Ppa1)
- ppa2 (serine/threonine protein phosphatase PP2A catalytic subunit Ppa2)
- ppa3 (protein phosphatase type 2A)
- rad17 (RFC-like checkpoint protein Rad17)
- rad21 (mitotic cohesin complex non-SMC subunit Rad21)
- rad26 (ATR checkpoint kinase regulatory subunit Rad26)
- rad4 (BRCT domain protein Rad4)
- rad50 (DNA repair protein Rad50)
- rad51 (RecA family recombinase RAD51)
- rad52 (DNA recombination mediator Rad52 (previously Rad22))
- rad54 (DNA repair protein)
- rad55 (DNA recombination mediator, RecA family ATPase Rad55/Rhp55)
- rad57 (DNA recombination mediator, RecA family ATPase Rad57/Rhp57)
- rad9 (checkpoint clamp complex protein Rad9)
- res2 (MBF transcription factor complex subunit Res2)
- rev1 (deoxycytidyl transferase Rev1)
- rev3 (DNA polymerase zeta catalytic subunit Rev3)
- rqh1 (RecQ type DNA helicase Rqh1)
- set1 (histone H3-K4 methyltransferase Set1)
- set2 (histone lysine H3-K36 methyltransferase Set2)
- skb1 (protein arginine N-methyltransferase Skb1)
- spc7 (outer kinetochore KNL network protein, KNL-1 family member, blinkin, Spc7)
- spd1 (ribonucleotide reductase (RNR) inhibitor)
- srr1 (SRR1 family protein, DNA-repair associated protein, Srr1, conflicting annotations across species)
- srs2 (UvrD subfamily ATP-dependent DNA helicase)
- ssb1 (DNA replication factor A subunit Ssb1)
- swi1 (replication fork protection complex subunit Swi1)
- swi10 (DNA repair endonuclease non-catalytic (ERCC1) subunit Swi10)
- swi2 (DNA recombination mediator Swi2)
- swi3 (replication fork protection complex subunit Swi3)
- swi5 (protein Swi5)
- swi6 (heterochromatin (HP1) family chromodomain protein Swi6)
- tel1 (ATM checkpoint kinase)
- tel2 (TTT co-chaperone complex LRR repeat subunit Tel2)
- top3 (DNA topoisomerase III)
- wdr83 (WD repeat-containing protein)
- wee1 (protein kinase Wee1)
- yox1 (MBF complex corepressor Yox1)

Identifier: FYPO:0000411
Synonyms: normal cell cycle during vegetative growth; normal mitotic cell cycle progression; normal mitotic cell-division cycle
Parent terms: is a normal cellular process during vegetative growth; is a normal cell cycle
Child terms with annotated genes: normal regulation of mitotic cell cycle (93); normal mitotic cell cycle phase (32); normal mitotic cell cycle process (4)
